Organism: Rattus norvegicus
Source: Gene Ontology annotations
Aspect: molecular function
Evidence codes: IBA biological aspect of ancestor; IDA direct assay; IEA electronic annotation; IMP mutant phenotype; ISO sequence orthology; ISS sequence or structural similarity

Genes annotated directly (10):
- Galr2 (galanin receptor 2): enables, IMP PMID:17143559; IDA PMID:9305929; IDA PMID:9427506; IDA PMID:9578554
- Grpr (gastrin releasing peptide receptor): enables, IDA PMID:2542758
- Gpr171 (G protein-coupled receptor 171): enables, ISS; IEA; ISO
- Galr1 (galanin receptor 1): enables, IMP PMID:17143559; IDA PMID:8750821; IDA PMID:9305929; IDA PMID:9578554
- Gpr37 (G protein-coupled receptor 37): enables, IEA; ISO
- Mc4r (melanocortin 4 receptor): enables, ISO
- Kiss1r (KISS1 receptor): enables, IDA PMID:11414709
- Sorl1 (sortilin related receptor 1): enables, IEA; ISO
- Mrgprx2 (MAS related GPR family member X2): enables, ISO
- Mc3r (melanocortin 3 receptor): enables, IEA; ISO

Genes annotated directly: enables, IBA (14):
- Cmklr2 (chemerin chemokine-like receptor 2)
- Gpr149 (G protein-coupled receptor 149)
- Mchr1 (melanin-concentrating hormone receptor 1)
- Npbwr1 (neuropeptides B and W receptor 1)
- Oprd1 (opioid receptor, delta 1)
- Oprk1 (opioid receptor, kappa 1)
- Oprl1 (opioid related nociceptin receptor 1)
- Oprm1 (opioid receptor, mu 1)
- Ptgdr2 (prostaglandin D2 receptor 2)
- Sstr1 (somatostatin receptor 1)
- Sstr2 (somatostatin receptor 2)
- Sstr3 (somatostatin receptor 3)
- Sstr4 (somatostatin receptor 4)
- Sstr5 (somatostatin receptor 5)

Further genes annotated to more specific terms (2):
Nmur1 Nmur2

GO term: neuropeptide binding
Interacting selectively and non-covalently and stoichiometrically with neuropeptides, peptides with direct synaptic effects (peptide neurotransmitters) or indirect modulatory effects on the nervous system (peptide neuromodulators).
Identifier: GO:0042923
Parent terms: is a peptide binding
Child terms with annotated genes: neuromedin U binding (2)
